Gene list: cell-cell junction
Species: Homo sapiens
Database: Enrichr library Jensen COMPARTMENTS
Set type: proteins located in a subcellular compartment
Resource: http://compartments.jensenlab.org/

Genes (628):
MLC1, DSC1, AHSA1, SNX9, MYO6, DOCK9, CLIC4, OLA1, SWAP70, MARVELD2, PTK7, EMD, GJB2, SDCCAG8, TIAM1, PAICS, MAP2K2, SPTBN1, SNX2, RANBP1, CNN2, NHS, NFASC, RTN4, UBAP2,
ADD1, STARD10, TRIM25, CLDN11, GJD2, RSL1D1, NIBAN2, CLDN19, RPGRIP1L, ZAP70, PSMB6, PRKCG, SPTBN2, C1QTNF5, SCN1B, KCNJ2, SCN5A, RHO, GJA9, PARK7, EXOC3, YWHAH, CHMP5, CD2, EPB41L4B,
JAM3, PLEKHG5, UNC45A, CKAP5, PPL, H3C12, CLMP, CDC42BPA, H3C10, FGFRL1, USO1, FZD4, PPP1CA, ENO1, DSG4, VASN, PRKCZ, AMOTL2, YWHAB, CGN, F11R, SIRT2, CLDN17, LYPLA2, RIGI,
APC, RAB10, ITK, FMNL2, RAB11B, LIN7B, RPS2, EPS8L2, IGSF5, KCNJ11, KIRREL2, CDC42BPB, LIMD1, CTNNB1, NRAP, CRKL, GIGYF2, ABCB11, PTPN6, ESAM, FAT2, IQGAP3, CAMSAP3, SH3GLB1, SCYL1,
CCDC85C, RAP1B, ACTR3, GPRC5A, DLG1, EIF4H, DDX3X, ITGB1, CLDN2, EHD1, CXADR, CCS, PTPN1, EEF1G, CASK, AMOT, GOLGA3, EVPL, CADM2, ACTN1, PDLIM5, POF1B, MPP7, CAST, CLDN16,
CD226, PARD3, CLDN23, PANX3, SORBS1, PKP2, VASP, IDH1, SFN, RDX, PRKD1, PCBP1, LSR, NECTIN2, SH3GL1, GIPC1, CIP2A, CCNB2, NCK1, FZD5, CLDN9, GJA3, GJA1, EPB41L1, POPDC1,
EGFR, PDZD11, TES, WAS, ANKRD23, ANXA2, PLEC, FRMPD2, MACF1, SV2A, YBX3, ACTN4, PRKCI, DNAJB1, VAPA, SLC9A1, ASAP1, TENM2, COBLL1, CBL, NOP56, PRDX1, ERC1, H1-10, KIF5B,
SND1, FGF13, CALB2, RAB13, RANGRF, LDHA, NHERF2, NPHS1, RAP2C, CLIC1, USP53, CDH1, AHNAK, EZR, STK38, DIAPH3, S100P, ATP1B1, CSNK1D, MICALL1, AKT1, SH3GLB2, OCLN, MPRIP, NHERF4,
YKT6, PLEKHA7, LIMA1, NDRG1, RPL15, EFHD2, KLC2, LRRFIP1, SIPA1L3, ATP1A1, SERBP1, AMTN, CLDN6, PCDH1, SCRIB, SLC8A1, CC2D1A, ASH1L, FAT1, LIN7C, PICALM, FNBP1L, RAN, PAK1, NECTIN1,
RARS1, PLCG1, PCMT1, MARVELD3, TJAP1, CLDN18, FLOT2, HPN, HCFC1, NPHS2, SDCBP, H3C8, SPTAN1, TJP2, PRKCD, FLOT1, CLDN10, CLDN15, MRTFB, PDLIM7, STRN, CORO1B, CDC42EP4, GJC1, EPN2,
RPL34, H3C11, TLN2, PUF60, EIF2A, PATJ, CD2AP, DDX6, EPS8L1, LASP1, CCT8, EIF2S3, RPL14, CAV3, PFN1, TLN1, MICALL2, TWF2, HNRNPK, CLDN14, OPALIN, CLDN22, CDH3, LARP1, PKM,
KRT8, MYH1, IST1, GJA4, CADM1, EPCAM, ADCYAP1R1, VAPB, TMEM47, EIF5, CAPG, DPP4, WASF2, AOC1, PTPRJ, SYMPK, SYNPO, PPFIBP1, HEPACAM, GJC3, BMPR2, PFKP, SEPTIN2, FLNA, VAMP5,
KIFC3, PAK6, GOLGA2, B4GALT1, CALD1, EIF4G1, GJA10, RAB1A, CTNNA2, TGFBR1, BZW1, CARMIL2, TMEM65, CGNL1, EPHA2, AFDN, TJP3, TXNDC9, CAPZB, VAV1, CADM4, AHI1, TMPO, RPL6, RACK1,
SNX1, PARD3B, CNN3, ZYX, EIF3E, AJUBA, MYO1B, CRTAM, GRB2, JAM2, ADD3, ATXN2L, LAD1, CDCA3, PHLDB2, AKAP6, OXTR, UBN1, H3C3, CLDN7, CD200, ABCF3, RAPGEF2, CLDN25, SSX2IP,
PARD6B, GJB4, CLDN8, PRKCH, SEPTIN7, PCDH12, PKP4, COL17A1, KIT, ILDR1, NUMB, MYO1E, UBFD1, GJB5, PARD6G, FASN, BZW2, OBSL1, YWHAZ, CDH2, NPHP4, IQGAP1, THEMIS, RPL23A, PIKFYVE,
CLDN3, DBN1, GJB7, DSG1, MYH9, PDXDC1, TCHP, FLRT3, CDK4, PERP, BAIAP2, BAIAP2L2, AQP7, PKN2, NCR3, DSC2, DBNL, ARHGAP1, HEG1, TRAF4, GAPVD1, PARD6A, PRDX6, SLC2A2, CADM3,
SHROOM2, EPB41L3, BAG3, H3C4, ARGLU1, TMOD3, GJA5, HSPA5, APP, RUVBL1, DSC3, STXBP6, CTNND1, MYADM, ANK2, SMAGP, PDLIM1, FSCN1, ARFIP2, PTPRU, ADGRL3, HSPA8, GRHL2, PTPRK, SRC,
TIGIT, RPL24, FABP7, ABI1, GLOD4, PLIN3, H3C7, WDR1, PPP1R13L, PKP1, MIP, FRS2, PMP22, EEF2, SNX5, ABCC2, MAGI1, CLDN1, TBC1D10A, EEF1D, CNOT12, ARHGAP18, GJB1, KCNA5, CCND1,
KTN1, ARFIP1, KRIT1, CDC42EP1, EPS15, DSG3, MARK2, RAP2B, HDLBP, CAMK2D, RHOA, BSG, ILK, DLG5, AMOTL1, CDSN, PCDH9, TEK, H3C2, GCN1, STX3, ANLN, VCL, PLCB3, SH3KBP1,
AQP3, CLDN4, GPA33, PNN, HAMP, ARHGAP17, LAT, ARHGEF2, LYN, FLRT2, CD53, DSP, ITGA6, CNKSR1, HSPA1A, LIMS1, RPL7A, JUP, H3C6, GJB6, PIK3R1, DAG1, CEMIP2, CD3E, LOC100288814,
ZC3H15, ALDOA, CHMP2B, PODXL, ATP1A2, NECTIN3, CORO1A, ANXA1, KAZN, PKD2, KRT18, ABCB4, PAK4, AKR1B1, PTPRM, LIN7A, CSK, TBCD, CDH24, SNAP23, RANGAP1, PI4KA, ECT2, CEACAM1, KIRREL1,
VSIR, FRMD4A, WNK4, CCN3, EPS15L1, MTDH, DSG2, PGM5, SLC5A1, LRRC59, CTTN, PKP3, DHX29, GJA8, DES, PDZD2, MAGI3, SPECC1L, PLXDC1, ESYT2, DLG3, STEAP1, EHD4, LCP2, ADGRB1,
TRIM29, STAT1, EIF4G2, GJC2, CTNNA1, CLDN12, P2RX7, TJP1, PALS1, BAIAP2L1, CLDN5, YWHAE, FLNB, CEP41, COL13A1, JAML, PACSIN2, SCN4B, MPDZ, SLC2A1, NOTCH3, GJE1, GJD4, CLINT1, PARVA,
CLDN24, FLRT1, MAGI2, FHOD1, ARHGEF16, JCAD, SLK, TRPC6, SGCA, CDC42, CDH5, SEPTIN9, CAPZA1, MRE11, VANGL2, PAK2, PPME1, STX5, SKAP1, NUDC, GJB3, RPL29, FRMD6, PCDHGA12, ZC3HAV1,
NECTIN4, ATIC, PANX1, SLC3A2, DAB2IP, STK24, PANX2, H3C1, TWF1, RPS26, EPPK1, CTNNA3, MB21D2, WTIP, WNK3, PVR, SHTN1, CHMP4B, ANK3, GJD3, CRB3, NPHP1, CLDN20, TAGLN2, MAPRE1,
HSP90AB1, SHROOM3, S100A11
